Organism: Mus musculus
Source: MSigDB 2026.2.Mm, Mammalian Phenotype Ontology

Members (134):
Abca4 Abcb5 Adam9 Adamtsl4 Alms1 Ap3d1 Apoe Arhgap25 Arhgap35 Atf6 Atp8a2 Bace2 Bbs4 Best1 Bloc1s4 Bloc1s5 Bmp7 C1qtnf5 Casp3 Ccl2 Ccr2 Cd46 Cdk20 Cdkn1b Cep290
Cerkl Cfh Chm Clcn2 Clcn7 Cln8 Cngb1 Crb1 Crx Csnk2a1 Ctnna1 Ctns Cyp4v3 Dapl1 Dcc Dct Dtnbp1 Efemp1 Elovl4 Fam151b Fat1 Gas1 Gnpat Gpr143 Gt(ROSA)26Sor
Hadha Hbs1l Hps3 Hps4 Hps5 Hs2st1 Kitl Kxd1 Lca5 Ldlr Lmo7 Lrp5 Lyst Mab21l1 Mab21l2 Map3k1 Mdm1 Med1 Mertk Mfrp Mfsd2a Mitf Msi1 Msx2 Myo7a
Naglu Ndp Nmnat1 Nphp4 Nrl Oat Otx2 Pax2 Pax6 Pcare Pdgfb Pdgfc Phactr4 Pknox1 Pmel Pnpla2 Porcn Ppargc1a Ppt2 Prcd Prkcq Prom1 Prpf3 Prpf31 Prpf8
Prph2 Rab28 Rbp1 Rbp4 Rho Rpe65 Rpgr Rs1 Sema4a Serpinc1 Serpinf1 Slc24a5 Slc38a8 Slc4a5 Slc9a8 Smoc1 Sod2 Stra6 Supt20 Tbc1d32 Tfap2a Timp3 Tlr4 Tmem135 Tmem161b
Tpcn2 Trappc6a Tub Tulp1 Ube3d Unc119 Vldlr Vps33a Vsx2

Set: MP_ABNORMAL_RETINA_PIGMENT_EPITHELIUM_MORPHOLOGY
any structural anomaly in the epithelial layer of the retina composed of cells containing pigment granules
Exact source: MP:0005201
